# NCAPG

Organism: Homo sapiens
Source: Enrichr library BioPlex 2017
Set type: proteins that physically interact with the named protein or belong to its complex
Resource: http://bioplex.hms.harvard.edu/

Genes (15):
- TNFSF13B (TNF superfamily member 13b)
- AARSD1 (alanyl-tRNA synthetase domain containing 1)
- CDH19 (cadherin 19)
- GPR137B (G protein-coupled receptor 137B)
- MAS1 (MAS1 proto-oncogene, G protein-coupled receptor)
- HTR2C (5-hydroxytryptamine receptor 2C)
- CHRM4 (cholinergic receptor muscarinic 4)
- FZD10 (frizzled class receptor 10)
- INTU (inturned planar cell polarity protein)
- ARRDC1 (arrestin domain containing 1)
- C3AR1 (complement C3a receptor 1)
- DPEP1 (dipeptidase 1)
- BMP1 (bone morphogenetic protein 1)
- FUZ (fuzzy planar cell polarity protein)
- ARPC1A (actin related protein 2/3 complex subunit 1A)
